# Contracture

Organism: Homo sapiens
Source: Harmonizome dataset DisGeNET Gene-Disease Associations
Set type: disease
Association: gene-disease associations curated from genetic association studies
Measurement: genetic association by data aggregation from genome-wide association and other genetic association studies

Prolonged shortening of the muscle or other soft tissue around a joint, preventing movement of the joint. (Experimental Factor Ontology, EFO_0003899)

Genes (207):
ARSB, CSH2, B3GAT3, SMN2, ECEL1, SAMHD1, BGN, MUC2, PTCH1, ALG3, SMN1, OPA1, IDUA, CLCN1, BCOR, GADL1, MAGEL2, ACTB, PEX6, TNNT1, HAND1, SFXN1, MYOT, LPAR3, TRPC3,
PTGS2, MMP9, FZD4, PLEC, MYPN, PEX5, TAC1, PIEZO2, SGCA, GTF2H5, COL6A1, HLA-DRB1, DMD, SERPINE1, ADAMTSL2, AMER1, NALCN, TGFB2, CYP26B1, COL11A1, GJC2, UROS, FKBP10, MED12, SGCG,
NAA10, TGFB1, TGFBR2, PKD1, COL6A2, MRGPRX1, TTK, FAM111B, IDS, PIGL, MYH7, TPM2, CACNA1E, SETD2, SYNE1, SGCD, MT-CO2, THY1, DDR2, HRAS, TNFAIP6, MYH2, DHCR24, CAPN3, TNF,
COL3A1, LGR6, ANO5, NGLY1, EZH2, GPR151, CAV1, CCR6, IGHMBP2, CASQ1, EPDR1, ORC1, PQBP1, SLC9A1, KY, TGFBR1, PLG, L1CAM, HOXD13, EGFR, OCRL, FBN2, TOR1A, SCARF2, FKTN,
FN1, FGFR3, SYNE2, COL2A1, ERCC2, CDK13, GJB1, PTK2, KIAA0319L, ROM1, MYBPC1, ALX3, RYR1, TNNI2, ASCC1, AMBP, NHS, MRGPRX4, TIMP1, COL1A1, TBX15, LMNA, NEDD4L, PLOD2, SLC39A13,
SMAD7, IL4, PYGM, IL1B, MPEG1, FHL1, HSPG2, ELN, CSRP3, RAB23, TOR1AIP1, PIK3CG, ERCC6, PLA2G6, GPRC6A, PRG4, LARGE1, CDH3, CCN2, CRPPA, LOX, KCNK9, WDR73, BICD2, HINT1,
KIDINS220, GLE1, RPS27, KLHL40, PLA2G2A, IL10, FKRP, SLC29A3, MRGPRX3, DDHD2, PIK3CD, PAX3, DCN, ACTA1, TRPV4, MARCKSL1, TP63, RLN2, PIP, ACLY, POMT1, MMP1, IL1A, HIF1A, LAMA2,
PHGDH, TPSD1, TET3, PIK3CA, IRF5, TIMP4, ROR2, PLA2G1B, DPAGT1, POR, CCBE1, DNM2, CSH1, FLVCR1, AZIN2, PSMB8, EMD, CNTN1, STRA6, PIK3CB, CACNA1S, SELENON, PLEKHG5, TMEM43, MYH3,
OXER1, ALS2, EGF, TTN, LUM, ABHD12, ANTXR2

Link: https://www.disgenet.org/browser/0/1/0/C1859523
